# galactose transmembrane transporter activity

Organism: Arabidopsis thaliana
Source: Gene Ontology annotations
Aspect: molecular function
Evidence codes: IDA direct assay; IGI genetic interaction

Enables the transfer of galactose from one side of a membrane to the other. D-galactose is widely distributed in combined form in plants, animals and microorganisms as a constituent of oligo- and polysaccharides; it also occurs in galactolipids and as its glucoside in lactose and melibiose.

Genes annotated directly (3):
- STP14 (sugar transporter 14): enables, IGI with SGD:S000004071 PMID:20627950
- AT3G19940 (Major facilitator superfamily protein): enables, IDA PMID:26893494
- PMT5 (polyol/monosaccharide transporter 5): enables, IDA PMID:15598803

Identifier: GO:0005354
Parent terms: is a hexose transmembrane transporter activity
